Disease: Reynolds syndrome
Species: Homo sapiens
Database: Orphanet rare diseases and associated genes
Description: Reynolds syndrome (RS) is an autoimmune disorder characterized by the association of primary biliary cirrhosis (PBC) with limited cutaneous systemic sclerosis (lcSSc).
Identifier: ORPHA:779
Parent terms: is a Rare biliary tract disease; is a Systemic disease with skin involvement; is a Non-genetic systemic disease with glomerulopathy as a major feature; is a Systemic autoimmune disease

Associated genes (1):
- LBR (lamin B receptor): candidate gene tested, (not yet assessed) PMID:20522425
